# negative regulation of synaptic transmission

Organism: Drosophila melanogaster
Source: Gene Ontology annotations
Aspect: biological process
Evidence codes: IMP mutant phenotype

Any process that stops, prevents, or reduces the frequency, rate or extent of synaptic transmission, the process of communication from a neuron to a target (neuron, muscle, or secretory cell) across a synapse.

Genes annotated directly (4):
- mir-124 (mir-124 stem loop): involved in, IMP PMID:22347817
- Nlg2 (Neuroligin 2): involved in, IMP PMID:21228178
- Rdl (Resistant to dieldrin): involved in, IMP PMID:12805302
- TkR99D (Tachykinin-like receptor at 99D): involved in, IMP PMID:19625621

Further genes annotated to more specific terms (15):
- Akt (Akt kinase)
- Alk (Anaplastic lymphoma kinase)
- Ank2 (Ankyrin 2)
- Dcp-1 (Death caspase-1)
- dysc (dyschronic)
- egr (eiger)
- Fbxl4 (F box and leucine-rich-repeat gene 4)
- jeb (jelly belly)
- mir-1000 (mir-1000 stem loop)
- Nadsyn (NAD synthetase)
- Nmnat (Nicotinamide mononucleotide adenylyltransferase)
- SLC22A (SLC22A family member)
- slo (slowpoke)
- spas (spastin)
- wgn (wengen)

Identifier: GO:0050805
Synonyms: down regulation of synaptic transmission; down-regulation of synaptic transmission; downregulation of synaptic transmission
Parent terms: is a negative regulation of cell communication; is a negative regulation of signaling; is a modulation of chemical synaptic transmission
Regulates: negatively regulates chemical synaptic transmission
Child terms with annotated genes: negative regulation of synaptic transmission, cholinergic (1); negative regulation of synaptic transmission, GABAergic (1); negative regulation of synaptic transmission, glutamatergic (1); long-term synaptic depression (1); negative regulation of neuromuscular synaptic transmission (11)
